Organism: Homo sapiens
Source: Probes & Drugs

Targets (7):
- FBXO3 (F-box protein 3): biochemical pActivity 4.65
- MEN1 (menin 1): biochemical pActivity 5.05
- HSF1 (heat shock transcription factor 1): cellular pActivity 5.16
- RORC (RAR related orphan receptor C): biochemical pActivity 4.9
- POLB (DNA polymerase beta): biochemical pActivity 4.5
- MAPT (microtubule associated protein tau): biochemical pActivity 4.88
- KMT2A (lysine methyltransferase 2A): biochemical pActivity 5.05

Compound: PD232114
